# PMC4118194-srep05907-s1.pdf-0-ABL1 ABL1

Organism: Homo sapiens
Source: Enrichr library Rummagene kinases
Set type: gene sets mined from supplementary tables of open-access papers
Resource: https://rummagene.com/

Genes (44):
PDGFRA, ERBB4, TP53, CDKN2A, PTPN11, RB1, KRAS, STK11, KIT, NPM1, ALK, IDH1, VHL, JAK3, GNAS, AKT1, APC, CTNNB1, HNF1A, PIK3CA, FLT3, FGFR2, NOTCH1, PTEN, BRAF,
CSF1R, SMARCB1, ATM, SMO, CDH1, SRC, FGFR3, MLH1, MPL, FGFR1, RET, EGFR, NRAS, ERBB2, KDR, SMAD4, FBXW7, HRAS, MET

Study: PMC4118194
